Organism: Homo sapiens
Source: Harmonizome dataset DrugBank Drug Targets
Set type: drug
Association: protein-drug associations by manual literature curation
Measurement: association by literature curation

Genes (1):
ALB

Gene list: Cefotetan
A semi-synthetic cephalosporin antibiotic with [(1-methyl-1H-tetrazol-5-yl)sulfanyl]methyl, methoxy and {[4-(2-amino-1-carboxy-2-oxoethylidene)-1,3-dithietan-2-yl]carbonyl}amino groups at the 3, 7alpha, and 7beta positions, respectively, of the cephem skeleton. It is resistant to a wide range of beta-lactamases and is active against a broad spectrum of aerobic and anaerobic Gram-positive and Gram-negative microorganisms. (Chemical Entities of Biological Interest Ontology, CHEBI_3499)
Link: http://www.drugbank.ca/drugs/DB01330
